Disease: hematopoietic system disease
Species: Caenorhabditis elegans
Database: Alliance of Genome Resources disease annotations
Description: A disease of anatomical entity that has material basis in hematopoietic cells.
Identifier: DOID:74
Synonyms: Blood Disease; blood diseases; blood disorder; blood dyscrasia; disease of haematopoietic system; disease of hematopoietic system
Parent terms: is a disease of anatomical entity; is a Hemic and Lymphatic Diseases
Child terms with annotated genes: Kabuki syndrome (3); pancytopenia (3); blood coagulation disease (263); anemia (225); Rh isoimmunization (2); blood group incompatibility (2); bone marrow disease (275); blood protein disease (170); polycythemia (19); polyagglutination (1); Hematologic Neoplasms (374); acanthocytosis (1); leukocyte disease (238)
Further genes annotated only to more specific terms: 566
Evidence codes: IEA electronic annotation; ISO sequence orthology

Associated genes (74):
- bre-5 (Beta-1,3-galactosyltransferase bre-5;Hexosyltransferase): implicated via orthology, IEA based on B3GALNT1 (Hsa)
- C28G1.6 (RING-type domain-containing protein): implicated via orthology, IEA based on MEFV (Hsa)
- ced-9 (Apoptosis regulator ced-9): marker via orthology, IEA based on BCL2L1 (Hsa)
- cnp-2 (Calcineurin-interacting protein 2): marker via orthology, IEA based on MUC1 (Hsa)
- cyp-23A1 (CYtochrome P450 family): implicated via orthology, IEA based on CYP2C19 (Hsa)
- cyp-33A1 (CYtochrome P450 family): implicated via orthology, IEA based on CYP2C19 (Hsa)
- cyp-33B1 (CYtochrome P450 family): implicated via orthology, IEA based on CYP2C19 (Hsa)
- cyp-33C1 (CYtochrome P450 family): implicated via orthology, IEA based on CYP2C19 (Hsa)
- cyp-33C11 (CYtochrome P450 family): implicated via orthology, IEA based on CYP2C19 (Hsa)
- cyp-33C12 (CYtochrome P450 family): implicated via orthology, IEA based on CYP2C19 (Hsa)
- cyp-33C2 (CYtochrome P450 family): implicated via orthology, IEA based on CYP2C19 (Hsa)
- cyp-33C3 (CYtochrome P450 family): implicated via orthology, IEA based on CYP2C19 (Hsa)
- cyp-33C4 (CYtochrome P450 family): implicated via orthology, IEA based on CYP2C19 (Hsa)
- cyp-33C5 (CYtochrome P450 family): implicated via orthology, IEA based on CYP2C19 (Hsa)
- cyp-33C6 (CYtochrome P450 family): implicated via orthology, IEA based on CYP2C19 (Hsa)
- cyp-33C7 (CYtochrome P450 family): implicated via orthology, IEA based on CYP2C19 (Hsa)
- cyp-33C8 (CYtochrome P450 family): implicated via orthology, IEA based on CYP2C19 (Hsa)
- cyp-33C9 (CYtochrome P450 family): implicated via orthology, IEA based on CYP2C19 (Hsa)
- cyp-33D1 (CYtochrome P450 family): implicated via orthology, IEA based on CYP2C19 (Hsa)
- cyp-33D3 (CYtochrome P450 family): implicated via orthology, IEA based on CYP2C19 (Hsa)
- cyp-33E1 (CYtochrome P450 family): implicated via orthology, IEA based on CYP2C19 (Hsa)
- cyp-33E2 (CYtochrome P450 family): implicated via orthology, IEA based on CYP2C19 (Hsa)
- cyp-34A1 (CYtochrome P450 family): implicated via orthology, IEA based on CYP2C19 (Hsa)
- cyp-34A10 (CYtochrome P450 family): implicated via orthology, IEA based on CYP2C19 (Hsa)
- cyp-34A2 (CYtochrome P450 family): implicated via orthology, IEA based on CYP2C19 (Hsa)
- cyp-34A5 (CYtochrome P450 family): implicated via orthology, IEA based on CYP2C19 (Hsa)
- cyp-34A6 (CYtochrome P450 family): implicated via orthology, IEA based on CYP2C19 (Hsa)
- cyp-34A7 (CYtochrome P450 family): implicated via orthology, IEA based on CYP2C19 (Hsa)
- cyp-34A8 (CYtochrome P450 family): implicated via orthology, IEA based on CYP2C19 (Hsa)
- cyp-34A9 (CYtochrome P450 family): implicated via orthology, IEA based on CYP2C19 (Hsa)
- cyp-35A1 (CYtochrome P450 family): implicated via orthology, IEA based on CYP2C19 (Hsa)
- cyp-35A2 (CYtochrome P450 family): implicated via orthology, IEA based on CYP2C19 (Hsa)
- cyp-35A3 (CYtochrome P450 family): implicated via orthology, IEA based on CYP2C19 (Hsa)
- cyp-35A4 (CYtochrome P450 family): implicated via orthology, IEA based on CYP2C19 (Hsa)
- cyp-35A5 (CYtochrome P450 family): implicated via orthology, IEA based on CYP2C19 (Hsa)
- cyp-35B1 (CYtochrome P450 family): implicated via orthology, IEA based on CYP2C19 (Hsa)
- cyp-35B2 (CYtochrome P450 family): implicated via orthology, IEA based on CYP2C19 (Hsa)
- cyp-35B3 (CYtochrome P450 family): implicated via orthology, IEA based on CYP2C19 (Hsa)
- cyp-35C1 (CYtochrome P450 family): implicated via orthology, IEA based on CYP2C19 (Hsa)
- cyp-35D1 (putative cytochrome P450 cyp-35D1): implicated via orthology, IEA based on CYP2C19 (Hsa)
- cyp-36A1 (putative cytochrome P450 CYP36A1): implicated via orthology, IEA based on CYP2C19 (Hsa)
- cytb-5.1 (Cytochrome b5): implicated, ISO PMID:29237573
- dach-1 (CYtochrome P450 family): implicated via orthology, IEA based on CYP2C19 (Hsa)
- F43C11.8 (RING-type domain-containing protein): implicated via orthology, IEA based on MEFV (Hsa)
- F56A4.3 (GST N-terminal domain-containing protein): implicated via orthology, IEA based on GSTP1 (Hsa)
- F56A4.4 (GST N-terminal domain-containing protein): implicated via orthology, IEA based on GSTP1 (Hsa)
- gst-1 (Glutathione S-transferase P): implicated via orthology, IEA based on GSTP1 (Hsa)
- gst-10 (Glutathione S-transferase P 10;glutathione transferase): implicated via orthology, IEA based on GSTM1 (Hsa); IEA based on GSTM1 (Hsa), GSTP1 (Hsa)
- gst-23 (Glutathione S-transferase): implicated via orthology, IEA based on GSTM1 (Hsa), GSTP1 (Hsa); IEA based on GSTM1 (Hsa)
- gst-25 (Glutathione S-transferase): implicated via orthology, IEA based on GSTP1 (Hsa)
- gst-41 (glutathione transferase): implicated via orthology, IEA based on GSTP1 (Hsa)
- mec-6 (Mechanosensory abnormality protein 6): implicated via orthology, IEA based on PON1 (Hsa)
- mthf-1 (putative methylenetetrahydrofolate reductase (NADPH)): implicated via orthology, IEA based on MTHFR (Hsa)
- nhr-8 (Nuclear hormone receptor family member nhr-8): implicated via orthology, IEA based on vdra (Dre)
- poml-2 (Arylesterase): implicated via orthology, IEA based on PON1 (Hsa)
- poml-3 (SMP-30/Gluconolactonase/LRE-like region domain-containing protein): implicated via orthology, IEA based on PON1 (Hsa)
- poml-4 (Arylesterase): implicated via orthology, IEA based on PON1 (Hsa)
- pyk-1 (Pyruvate kinase): implicated via orthology, IEA based on PKLR (Hsa)
- rcs-1 (RING-type domain-containing protein): implicated via orthology, IEA based on MEFV (Hsa)
- srp-2 (Serpin domain-containing protein): implicated via orthology, IEA based on Serpine1 (Rno)
- ugt-37 (glucuronosyltransferase): implicated via orthology, IEA based on UGT1A1 (Hsa)
- ugt-39 (glucuronosyltransferase): implicated via orthology, IEA based on UGT1A1 (Hsa)
- ugt-40 (glucuronosyltransferase): implicated via orthology, IEA based on UGT1A1 (Hsa)
- ugt-41 (glucuronosyltransferase): implicated via orthology, IEA based on UGT1A1 (Hsa)
- ugt-42 (glucuronosyltransferase): implicated via orthology, IEA based on UGT1A1 (Hsa)
- ugt-52 (glucuronosyltransferase): implicated via orthology, IEA based on UGT1A1 (Hsa)
- ugt-61 (UDP-glucuronosyltransferase): implicated via orthology, IEA based on UGT1A1 (Hsa)
- ugt-62 (UDP-glucuronosyltransferase): implicated via orthology, IEA based on UGT1A1 (Hsa)
- Y45G12C.3 (GST N-terminal domain-containing protein): implicated via orthology, IEA based on GSTP1 (Hsa)
- Y46B2A.3 (Fibrinogen C-terminal domain-containing protein): marker via orthology, IEA based on MUC1 (Hsa)
- ZK1240.1 (RING-type domain-containing protein): implicated via orthology, IEA based on MEFV (Hsa)
- ZK1240.2 (RING-type domain-containing protein): implicated via orthology, IEA based on MEFV (Hsa)
- ZK1240.3 (RING-type domain-containing protein): implicated via orthology, IEA based on MEFV (Hsa)
- ZK1240.9 (RING-type domain-containing protein): implicated via orthology, IEA based on MEFV (Hsa)
